# achondrogenesis type IA

Organism: Mus musculus
Source: Rat Genome Database disease ontology annotations
Evidence codes: IAGP association of genotype and phenotype; ISO sequence orthology

An achondrogenesis that results in abnormal ossification of the located in vertebral column or located in spine.

Genes annotated directly (1):
- Trip11 (thyroid hormone receptor interactor 11): IAGP from MouseDO; ISO from CTD; ISO from OMIM; 1 more

Identifier: DOID:0080054
Synonyms: ACG1A; achondrogenesis, Houston-Harris type; achondrogenesis type 1A; Houston-Harris achondrogenesis
Parent terms: is a autosomal recessive disease; is a spinal disease; is a achondrogenesis; is a achondroplasia
